# POU6F1

Organism: Homo sapiens
Source: Harmonizome dataset JASPAR Predicted Human Transcription Factor Targets 2025
Set type: transcription factor
Association: target gene-transcription factor associations predicted using known transcription factor binding site motifs
Measurement: association by computational motif search

POU class 6 homeobox 1.  (NCBI Entrez Gene Database, 5463)

Genes (2500):
H4C15, AKAP17A, H3C7, ASMT, PMEL, DDI2, TAAR8, H2BC4, SCAF1, ZNF701, ZFHX4, KRTAP4-9, OR4K17, CHGA, NYAP2, OR5P2, TEK, ATP6V1G3, MAPRE2, PTMS, TNFSF13B, COPS2, OR11H1, OR11H12, TMEM178A,
OR4Q2, LOC100996750, NR2F2, OR8J1, GABRA1, CANT1, OR8H2, OR4F17, MACC1, IMPG2, TRPC5OS, STEAP2, TRIM6-TRIM34, RNF7, AKR1C1, PLGLB2, OR1C1, OR5L1, OR10X1, OR5H6, OR8A1, FCRLB, ERMP1, FMC1-LUC7L2, DKK2,
GIMAP2, DEFB108B, SLC9A4, PTRH2, TP53RK, STARD5, IL23R, TMPRSS11B, TARP, CYLC1, OR4C16, OR8I2, API5, NPIPB6, PCDHA10, ABCB1, ZFAND2B, TBCA, GPR141, GARIN1B, TSPAN32, LMO7, SGK3, HTR3E, ATP11C,
CTCFL, DSCAM, CLEC1B, PRXL2A, OR4K14, ENTHD1, MINDY4B, CD200R1, PCDHGB4, OR2L3, GRAMD2B, BPIFC, NPVF, GRID2, PCDHA4, FKBP7, H2AC11, ZNF22, VPS72, MC2R, CFHR3, FOXI1, MYH10, PLG, MAB21L3,
GALNT5, GPRC6A, SSBP1, TAS2R10, SLC19A1, EYS, SCYGR2, OR2L2, SAMSN1, PGAP4, TMEM106A, OR8D2, PIK3C2G, STRADB, OR5AR1, OR2T5, ITGA10, FGF12, GMNC, ZNF267, ETF1, WWTR1, FAM216A, MEF2C, ETFRF1,
DNAI7, RRAS, ASDURF, IQCJ, OR6K3, DEFB112, CHRM5, RBM33-DT, RALGPS2, CHIC1, ZNF705A, RPN2, DAPK1, RNASE9, OR14J1, SLC22A10, PPARD, NDNF, PDE8B, GJE1, GPRASP1, ERC2, OR8J3, OR51I2, FAM47E-STBD1,
ZNF235, NOX3, OPN5, SLC25A21, MLIP, OR1E1, TPBG, PATE4, OR4L1, SPINK13, ANO3, LY6S-AS1, ANTXR2, CCDC81, TOMM40, HRH4, TRPC1, MIURF, OLFML3, MYT1L, RRN3, PYDC2, PLEKHG7, STAP1, STATH,
DNTT, PCDHA12, DMAP1, CLDN12, ZNF830, CSN1S1, FMNL1-AS1, SLC38A1, OR4K2, OR8K1, CMC4, GOLGA8T, PBX1, ITPRID1, SLC38A9, GMNN, TRIM49D2, CWC27, SFRP4, NXT2, GTPBP8, DEFB114, DAZL, PNKD, ARTN,
OR52B4, OR5W2, ZC3HAV1, DMAC1, MSR1, ADGRL2, OOSP4B, TUSC3, OR6K6, TRO, RNF20, GKN2, CFC1, SPTA1, OR4N5, OR52J3, IFNA13, TAFA2, RIOK3, PLN, IQCF5, OR4Q3, PCDHB11, MAPK4, TMEM106B,
KIF2B, FAABTP, LIPI, GLYAT, FRMPD4, CLEC12B, ZNF396, PDK4, SH2D3C, IGSF23, MSS51, SULT1E1, TRPM8, METTL2B, NFKBIZ, FOLR2, S100G, GALNT17, PCDHGB7, SCGB1A1, PRRX1, ARMCX1, STARD3NL, TBL1X, MALSU1,
CACFD1, KRT24, TCEAL2, KRTAP21-2, GDF10, FOXC2, OR4A47, CNOT10, CCNB2, CCDC172, AGR2, KRTAP6-2, OR2L5, BUB1B-PAK6, SEMA3A, KRABD5, DNM3, CENPF, KRTAP10-11, SPATA6L, CSDE1, PCDHA5, CMC2, SPINK6, SPINK5,
FABP9, RARS2, OR2T8, NEURL1B, GIMAP1, GIMAP1-GIMAP5, PPP1R26, RNASE7, RXFP2, OR10G4, ARL13A, FCGR2B, PAPOLG, TAAR9, RHCE, LAMP5, SPACA5B, JCHAIN, CYP4F11, PXYLP1, CT47C1, SLC25A46, DHDDS, POSTN, OR51B2,
GOLGA8N, DUXB, OR2I1, ITM2B, RAB11A, ERCC1, FPGT-TNNI3K, SYCE1L, CLCN5, SLC35B1, OR8U1, NECAP1, OR51G2, ZNF577, GOLGA8H, SIDT1, IMMP1L, DNAJB6, TRIM23, ADAMTS13, IL33, SPATA31F1, DCTN6, OR1G1, MACO1,
ADGRL3, CRNKL1, INPP1, OR6C68, COL14A1, KLHL41, SRPRB, NMUR2, MGAM, LUM, ANKS4B, ADAM28, CTXN3, RNASE6, ADAD1, PRR23D2, ATP5PB, MMP1, NXPE3, KRTAP4-5, COX7A2, PCDHGC3, HBE1, OR51B5, HBG2,
CRISP2, OR5B2, LPL, MYO1B, U2SURP, OR52E1, OR8B8, NEO1, PCDHB14, REXO2, DEFA4, GLMN, ZNF17, DUT, ANGPTL3, CTIF, LRRC70, GRIA1, CPHXL, GRB14, GPC6, CAP1, DMXL1, METTL21C, LRRC69,
JHY, THEMIS, LYG2, SERPINB10, ARHGEF26, IFNG, PHLPP1, DRD3, SPATA18, COL4A2, SGCD, OR52E4, PCDHA6, DLC1, CYLC2, IBSP, TMEM252, POLR1B, CSF1, HYAL4, GTSF1, OR4F15, NF1, SLC35G2, PCNX4,
FUBP3, AGAP4, GLCCI1, CCR2, KLRC4, PIGA, OR2AT4, SMCP, DOT1L, PP2D1, CHCHD2, SCO1, OR7C2, CPNE2, OR10K1, TRAPPC3L, RFPL4AL1, RFPL4A, WDR76, MFAP1, KLB, NIPSNAP3A, HPX, GNG11, LPAR4,
CACNG8, ABCB5, SLCO1B3, DEFB128, PTPRQ, COL4A6, COL4A5, ERCC6L, CAPN7, TRPA1, FOXO4, STS, HNRNPC, ABHD17C, MBNL1, OR1L8, ALKBH3, LDHD, KTN1, NFAT5, NAA40, ILDR2, MAEL, NHERF4, CDK1,
OR10A7, OR10G8, ACBD7, GFRA1, OR13G1, FGD2, LRRN3, CDKL4, TRIM58, OR5L2, MAGED2, TSPAN19, LRRIQ1, CRYAB, BMPER, CPB1, ZNF451, MANBAL, MAPK6, DHRS2, OR7G1, TAS2R9, TSLIG3B, MYH15, PPT2,
KPNA2, R3HCC1L, ASB14, PIK3CG, BPIFB4, METTL2A, FANCM, TRIM60, CREB5, TMEM72, MRPL48, ACTBL2, LANCL3, SPC25, FLG2, OR2AE1, GULP1, CACNA1D, RXYLT1, GFRAL, IZUMO3, FOXR2, HSD3B2, CTSS, RNF11,
ADAM20, OR11H7, BTN3A3, PAMR1, ZSCAN4, MRPL47, NDUFB5, SOS1, OR9G9, FAM177B, MRPL9, ZNF195, FAM151B, VSTM5, SLC36A1, RGPD1, RGL4, PLAAT4, OR4D10, OR10T2, CDC37L1, OR2H2, SERTM2, SNRNP48, OR5D18,
LRRC4C, ORC3, KRTAP2-3, GSPT2, SPATA31G1, OSTN, FMO4, FCAR, OR6M1, BCS1L, ZBED3, IGFL1, CXCL11, RAG2, THSD4, ZNF124, FGB, AKR1C4, ZNF23, QTRT2, DEFB103B, OR51E1, GANC, CATSPER4, SMR3A,
ZNG1B, EHF, OR52K1, GUCY2D, LRRC2, OR10R2, LEKR1, IQCJ-SCHIP1, PSMA4, MOSMO, MGP, RGPD8, SNX12, JCAD, HEPACAM2, HECTD2, AMTN, ZIM3, MYH8, SLC25A33, CYP4Z1, NPIPA5, LCE4A, GPR52, CYP2C19,
RNF146, CFAP206, HMGCR, OR9Q1, ZNF547, HYLS1, OR5I1, EMC1, FTCDNL1, ZNF681, PLK1, MMP26, PCYOX1L, TEAD1, PLPP6, GSG1, TAAR2, ZNF536, OR9A2, GHRHR, OR1Q1, LY6K, OR1E2, HECW1, KCTD4,
NPFFR2, HAO2, IST1, CCDC7, GALNT15, GOLGA8J, SERF1A, SERF1B, DOK5, TIPARP, OR10A3, SERPINB3, SERPINB4, GABRR2, IDO2, CMKLR2, HLA-DQB2, FAM3C, CALD1, SNRPA1, CD9, NOX4, MGA, PABPC5, UBQLNL,
CNGB3, RIPOR1, SLC38A11, HSFY1, CDH19, PNLIPRP3, RAD51C, POLG2, SENP8, ALOX15B, FOXN3, SMIM18, FAM229B, FMO3, FAM3D, GEN1, RTL9, ATP1B4, APOC3, FABP12, RBP4, CTLA4, DEFB118, PNN, VSIG2,
CLDN10, IGBP1, NUP205, AP1AR, SPATS1, ACSS3, TRAFD1, OR4C15, TJAP1, SULT1C4, YPEL5, LRRC17, SLF1, OR10Z1, DTX4, ZFP14, GABRA5, OTX2, CLEC3B, USP53, PATE2, KRTAP20-1, GLRX5, VAMP7, EIF3E,
APH1A, FBXL15, ZC3H11B, KCNJ2, MYH4, SWT1, NAPG, OR4A5, IL9R, ANGPTL1, CLCN3, SRP19, GPHRA, OS9, IAH1, LINC02762, MMP8, TLR10, FYB1, BARHL1, VCF1, BICDL1, REG1B, TLR7, OR5B17,
GTPBP1, TAX1BP1, PATJ, NPM2, C1D, PCDHGA6, ADRA1B, UBAP1L, ABCA12, IL20RB, TRIM24, PM20D1, ZNF484, SPINT4, SLC6A13, ATF4, GPM6A, VEGFD, RBMS3, ZEB2, ZNF770, SLC26A3, TINAGL1, KLHL4, HTR3B,
FCER1A, PPIAL4A, C8A, VCX3B, BPY2C, ITFG1, SAC3D1, FUT5, OR4P4, DCN, LGSN, AMOTL1, NOAZFP, TUBGCP4, CTSK, COQ8A, PCDHB13, FHL5, USP34, OR6N1, NR2F1, MGAT4C, CARD18, CNKSR2, OR4M2B,
KRT35, ETFBKMT, MIER3, ANKRD22, OR3A3, APPL2, OR14L1, ZNF713, MFSD11, KRTAP8-1, CAPN13, DRC8, OR10S1, OR6C65, PPIAL4E, ATP6V0D2, CST8, ZMPSTE24, NDUFA8, OR9I1, VANGL2, TRIP4, PCLAF, VHL, PYROXD1,
SLC15A5, DTHD1, ETNK1, SPRYD4, YY2, FUNDC2, CR2, ASB4, SMIM30, PCGF6, HECA, VSIG8, COX15, ZNF732, OOSP1, GSTA1, DLX1, APOOL, NKAPL, ASXL3, WASHC2A, WASHC2C, CCL23, MGST1, NCCRP1,
PCDHGA1, PCDHGC4, YOD1, CSNK2A2IP, SLCO1B1, KRTAP20-3, HOMER2, RPTN, PALMD, ALG13, LIMK2, PHTF2, ALDH1A3, FAM240B, SLC43A3, AKAP6, OR51M1, TASOR2, ALPP, GSX1, GCM1, MDFI, OR4N2, HLA-DOB, MYH1,
SH2D1A, FETUB, PTPRU, AGAP6, LGALS12, HBZ, SCP2D1, OR51A7, DCLRE1B, PKD2L2, HSD17B13, TBX19, BCL2L2-PABPN1, ADIG, TBXAS1, ZPLD1, PAPLN, SAMD9L, GPR87, CGB5, LGALS3, SEM1, TMEM139, GSTA2, NUGGC,
SIRT5, L3MBTL3, ZNF541, OPRM1, IL9, PLCD4, PCDHAC1, PKNOX2, KMO, IFNK, SLFN14, TRIM22, ZNG1F, SLC18A1, UTY, PPARG, TMT1A, HESX1, TMEM144, SMAP1, OR1L4, PCSK6, SIAH1, IL15, NBPF19,
MIPEP, GSTO2, LIPK, TNNC1, C4BPA, OR4X1, SLC6A5, OR9K2, IL37, PGC, ZNF705G, OR4K13, ARHGEF37, SULT1C3, DUSP12, CFHR4, HJV, ZNF304, OR14K1, KCTD3, SMCO1, CARHSP1, CLVS2, SDR42E2, UTS2,
OAZ3, TLE4, TRIM39, MTRF1L, SLC16A9, CCR5, ALDH1A1, GSDMC, TMPRSS11E, AREG, UBA3, OR2AP1, ZRANB1, SSU72L6, GLT6D1, HLA-DRA, MIXL1, GYPE, OR1S2, PHF24, SKAP2, SPMIP2, NEUROD4, SLC39A13-AS1, PCDHGA3,
OR51F1, DAOA, ZNF831, FSTL5, CENPW, DNAH8, UGT2B4, JPH2, MAP4K5, KCTD20, AIMP1, ZNF444, TRIM64, IL32, DEFB105B, MORF4L2, UBN2, EZHIP, OSTC, CCDC66, ARID1B, TSACC, CAPSL, ASCL3, PGGT1B,
DNPEP, DENND1C, SESN2, CATSPER1, GDPD4, CRIM1, PRB4, TNFRSF19, SLC25A44, NRP2, PLS3, MRPS33, TBC1D3G, TBC1D3E, DUT-AS1, RAB33B, PRPSAP2, SCYL2, SLC35F4, OTUB2, PADI4, TFEC, CNTNAP2, CRYBG1, LPO,
DOK6, BICRAL, EVX1, OR5T1, PEX7, CNGA3, CD44, CASP14, OR51A2, EMC2, SCGN, RUFY1, LYZL1, ZNF620, ZNF619, DHRS9, LUZP2, LRRC9, CLNK, TLK2, EXO5, GLYATL3, CNBD1, PMEPA1, CHMP6,
OARD1, AHSA1, DEFB136, GKAP1, IQCF2, ZNF572, TMEM273, TAC1, SIRPG, OR4B1, UBAP2L, OR2T11, NCR3LG1, STIM1, MARCO, IL26, MSGN1, VDAC2, RASD2, USP30, GLB1L3, DDX60L, CLCA4, KRTAP5-7, CSAG2,
GTF2E1, CCDC47, CXXC1, TMPRSS7, C3AR1, LRRC28, TTC23, LYRM7, IFNE, DAD1, GALNT3, CHMP7, FAIM, SLC35A3, TMEFF2, LCK, ANKRD30B, ABLIM3, MDFIC, GPRASP2, MON1B, PCYT1B, DEFB106A, SLC15A2, FGF1,
OR4K5, DSG1, CD101, ZNF672, PTP4A1, SPX, RBM46, CLEC2D, IFI16, FABP2, XCL1, JADE1, OR10A4, ASIC5, GDF2, RTRAF, OR52B2, VBP1, KCNT2, GPATCH2L, TSLIG1, MMP2, BFAR, PARN, PPDPFL,
SAXO6, CBLL2, ZYG11A, PXMP2, KLHDC1, ALDH5A1, FMNL1, FAM171B, ARK2C, IL1RAP, TTC21B, DHX34, SYT14, OR11H2, KCNAB2, ZFY, RAP1A, IFNA16, CCL18, IFT54, RPS26, LCE1D, FCGR2C, CTAGE8, CTAGE15,
TSHR, UMPS, PPP1R21, USP32, CRNN, CELF5, KRTAP19-6, CFH, ELAVL2, CAVIN4, HELT, ISY1-RAB43, OR1L1, LMO3, FEZF2, KRT222, SGTA, SLC9C2, SPINK1, CALN1, MAN2A2, ASCC1, SLC25A28, TRAK2, ZNF571,
ATP1A4, PTGS2, OR2B8, OR13H1, TCEAL7, TBC1D15, UBN1, GASK1B, APOH, TDO2, EPHX4, KIFAP3, ARHGEF10L, TNFRSF11B, ATP10B, VCPKMT, SLC25A26, VCX, AMBP, ATXN7L3B, DEFA1B, DEFA1, ADAP2, TEFM, TRAF3IP2,
ACKR4, MYH16, OR7G3, PRR5L, WFDC6, CTSV, MDM2, LCE2D, GOLGA8Q, RAPGEF3, CASP1, TRPS1, TMPRSS11D, CLDN14, OR6C4, OTOGL, USP19, ISLR, FXR1, HSD3B1, OR51V1, ITGA2, VPS13A, OR2J1, OR5M3,
ZNF189, MRPL50, ATP6V1C1, TRAPPC2, TRAPPC13, OFD1, SHLD3, SEH1L, PRRG4, DEFB113, CCL5, PCCB, CPNE8, UBASH3B, PRPF38B, NOSTRIN, CXCL10, SLC2A5, PSMA7, CCDC152, SMARCAD1, OR10K2, TMEM225B, ADAT2, PEX3,
ESM1, BAG4, LSM1, GRM3, IDS, BLOC1S5, SLC10A2, GNAL, UBE2E3, METAP2, SELENOI, HHLA1, KRTAP20-2, HOPX, RABL3, RAB14, EYA4, TTC8, FPR1, AWAT1, CA13, OR2A1, NBDY, PKIB, SERINC1,
WDR72, ALX1, MTG1, SPINK8, EFCAB11, XIRP2, TDP1, RAB44, SFTA2, KDM2B, PCDHGA10, CSTL1, CWC22, AAR2, ADAMDEC1, IMPG1, DORIP1, RFPL1, SDC2, NR3C1, NUSAP1, RAB43, TLR4, KRTAP15-1, OR10G7,
SNRPN, ZMYND11, RBM4B, ZNF662, ARSI, SRSF5, DNAJB4, GRWD1, ADH7, KCTD11, RGS18, PITRM1, PI3, OR5H14, CATSPERB, OR6N2, SLTM, PAPPA, CSNK2B, IFNA1, METTL6, PPID, INSYN2B, NCKAP1L, TIGAR,
CEP120, CHAF1A, SART3, NFE2L1, KCNE2, SMR3B, OR2B3, CLEC12A, IFNA14, OR5B21, SMC6, OR6C75, PATE1, PHACTR1, OR4A16, PSMD8, DNMBP, TM9SF4, TMEM184C, OMD, LDHB, ANKS1A, TAF11, GPR65, TMED6,
IL18R1, S1PR1, GLIS3, TXLNB, OR4C11, SORBS3, OR5A2, CACNG1, FAM43B, KDM4A, PKHD1, PEX11G, MOV10L1, IFIT3, CYB5R4, OR4D6, EVX2, FBXL5, RORA, PIAS1, LPA, ZBED11, GPR22, OR2M7, TUBGCP5,
CLDN24, CNTNAP5, OR4M1, TNFSF15, OR6C2, STAB2, GNRH1, VPS45, FCRL4, FUZ, DEUP1, SLC60A1, SLC9A9, CDSN, PARM1, IL31RA, ABCA5, LYRM1, ERI2, DTWD1, FAM227B, LIPJ, AKR1E2, TMPRSS4, OR5AL1,
LY6S, KLRC4-KLRK1, GKN1, NR2E1, FAM184A, STX19, LYRM9, RGS21, MRPS35, DSG4, CEP128, OR2A7, DDAH1, KIF20B, CDCA4, REG3A, OR8J2, DISP1, KDM3A, ZFP37, PRR20E, PMF1-BGLAP, RRAGB, ASB11, NDEL1,
UNCX, SLC5A12, CD200R1L, ZMAT4, L3MBTL1, ACY1, PCMT1, WFDC10A, DBF4B, SERPINC1, GALNTL6, ALMS1, HIVEP2, FYCO1, GSTA5, FNDC7, CCDC77, NAGLU, KDM5A, GPR183, NOS1AP, KCNJ9, OR1I1, OR11A1, CASQ2,
MS4A1, MPZL3, MED23, BCAS2, GOPC, ENPP3, CPA5, CD163, C6orf89, CUBN, ELK4, SNX2, TMEM126A, DKK1, SAMD7, LEPROT, APOA5, NEU2, CROCC, MAS1L, KRTAP10-10, C2CD5, EVI5, OR2G3, PRAMEF7,
TSLP, NEUROD6, SALL4, CDCA7, FATE1, ARMCX4, GLRB, CCNJ, CD84, ZFP1, HRNR, DBR1, RALGAPB, SPMAP2L, IPO11, MIX23, ZNF677, SLITRK1, FBN2, ACTL7A, CYLD, SCARB1, RRH, ANKUB1, ELMOD2,
MLEC, RBP3, TRAF1, TAFA3, RANBP3L, HSPB8, PLXNA4, GARIN1A, SLMAP, CD1E, ACOT1, SETMAR, KIF18A, OR52I1, METTL15, EID3, SLC18B1, ZNF608, COPS3, MRO, DCX, ARMCX3, FNDC3B, CDH26, DCBLD1,
TCEANC, LCE1F, IGSF6, ARHGAP9, ALG10B, UQCRH, LCMT1, TSPAN33, CD300E, TBX5, APEX2, PAQR3, MS4A4E, MMP25, ERMN, SPMIP10, CASP10, EVA1A, PITX1, MTNR1B, TOR1AIP1, H4C7, SMIM17, ZNF2, OR6T1,
SPMIP8, SYMPK, ATP6V0A1, PRNP, GPX8, CEACAM21, OR4K1, BEST3, OR7E24, NAXD, SCHIP1, ZNF275, NSMCE3, CRLF2, SLC25A41, TAAR5, BACE2, ZNF112, TAC4, OR8H1, COL5A2, KIF3B, HSD17B6, OIT3, PANX3,
KRTAP22-2, RIPOR2, ERN1, SPACA3, HOOK3, DUSP11, GUCA1ANB-GUCA1A, CENPE, TAF8, ZRANB2, CYP4A11, PRAMEF12, PCP2, OR5B3, OR14C36, GPLD1, TMEM62, APCS, SEMA3E, FBXO40, GORASP2, CYB5R1, CHCHD1, SSR3, FOXD3,
ZC3H4, H2BC11, GADD45A, OR4D2, PCDHA11, PTAFR, CERS6, APOA2, KLHL12, ACTR6, GC, ANKRD45, KRTAP23-1, F5, UVSSA, ROGDI, ARMC1, FGF13, PRDM1, PLA2G3, FAM81B, ZNF175, RETNLB, MDC1, CCDC170,
LMAN2, GLRA3, FAM180A, DENND4C, COPG2, NEK4, SLC26A11, OR7D2, H2AC6, OCIAD1, PCDHGA4, SLC1A3, OR4F29, OR4F16, KRT32, MMP13, OR52E6, LEUTX, MTMR2, C1QTNF8, CFAP141, CACNA1C, MYL10, ARHGAP33, NLRP6,
SLC5A10, WWOX, OR5D14, SYNGAP1, OC90, FCGR1A, KCTD16, NIPAL2, CXCL13, UTP11, CCR5AS, SEC23A, PDK2, PCDHA7, CCDC192, TRIM48, PI16, CCDC30, OR4A15, NOTCH2, POLD1, GNAO1, WIPI2, TMPRSS11A, LILRB1,
UGT1A4, SPANXN1, CDKL1, VWA2, CLRN1, NUP93, ECRG4, CTNNBL1, ADAMTS19, OR8B3, DHRS7C, NAALAD2, DHDH, AK5, OR5D3, CKMT1A, CKMT1B, GUCY2F, DEFB105A, OR51B4, SPACDR, CYP1B1, KCNJ16, UFM1, TPCN2,
GABRA4, OR6C3, PRRG2, SEPTIN14, GASK1A, CRADD, MSANTD3-TMEFF1, IDH1, CFAP161, SLC23A1, UVRAG, PADI1, CEP15, EVI2B, OR2M3, RNF222, F9, KLRC2, CLDN20, TTR, LRRC45, MEIOB, ATRAID, LYN, TSPYL6,
ABCB8, OR1J2, GUCA2A, KISS1R, PPP3R1, KLRC3, TLR8, APPL1, DGKB, TUBB8, TUBB8B, PDCD1LG2, GPR119, CENPS-CORT, CDK5RAP3, DRC11L, ZNF562, CNOT6, ANKDD1B, RSKR, OR13C3, PPIH, SCGB1D1, SERPINA2, PLEKHO2,
PLPPR4, GABRP, KLHDC2, GFM2, NSA2, RMDN2, VAPB, EIF4EBP2, PITX2, CXCL8, TMEM63B, KRT23, LURAP1L, STAM, H3-3A, CPLX2, CPNE6, PIR, SRBD1, COBLL1, ILDR1, CENPH, IRAK3, RPL26L1, GPR101,
SHKBP1, MMP12, PMFBP1, PTS, NVL, IGSF8, FDCSP, BHLHE22, NEGR1, PLGLB1, IFI44L, IRAK4, TEX50, PCGF1, BID, SLC25A2, WDR89, NTRK1, CXCL12, MBL2, BMP10, PPL, MYRIP, SARDH, SERPINB8,
POGZ, MANSC1, HTR2B, ZKSCAN3, ATL1, FGF10, PPP1R3A, ANKRD49, WDR36, PALLD, CEP162, MRE11, GOLGA8G, EEF1A2, PPP2R3A, TRIM14, ING3, CADM1, NFIA, UBA5, ARHGEF9, DAND5, SMCO3, SP140, ABCA8,
SMIM47, OR6Y1, OR4C6, GOLGA1, GJA8, CLEC17A, DEFB130A, NUDT13, ATP13A5, ABCA4, PRUNE2, P2RY8, KRT38, IGFBP5, OR51Q1, DNAH5, CEP44, RNASE1, CCDC80, SURF6, RFPL3, TMEM174, CYTIP, LIPG, HSP90AB1,
UGT2A1, KPLCE, TAF4B, SLC31A2, BRMS1L, ERCC4, FBXO38, ASCL4, A1CF, BRINP2, NEU3, CXXC4, PSMD14, CNDP2, GYPB, ROS1, NUMB, OR4D9, CHD1L, FREM2, FAR1, SLC48A1, VPS13C, FAM221A, CPAMD8,
OR5M8, WDR41, DDR2, SEMA6A, UTP20, CLEC6A, ANGPTL7, TLR1, TLR6, FAM228B, SF3B6, TERB2, GRIA4, NCAM1, CLEC9A, CST5, KRTAP5-10, CSE1L, PDE1A, RNF111, AQP9, LIN7C, OR1A2, DTX2, SEMA3C,
WASHC4, PMS1, SREBF2, CTSA, RPS6KA6, ZNF16, MAPKAPK2, SNAI2, OR5M11, RNF133, WDCP, GABRG1, GIMD1, MRNIP, CFAP73, FOXN1, KLHL5, OR52N1, SVIP, GIMAP7, MECP2, RPL29, PSMB7, TMEM150B, NAE1,
OR6J1, THSD1, MPZ, UBE2T, SNX4, CCND1, TRIM49B, NSG2, ZBED8, OR4N4C, PRIMPOL, ZNF160, TMEM9, NGDN, SEPTIN4, MTIF2, PLA1A, KNCN, NPC1L1, TNFAIP8, ST3GAL3, OR1J4, PHC1, VSTM2A, DPY19L4,
POU2F1, CLCA1, MEP1B, CBLL1, GRIK5, IL22RA1, MRPL33, GJB4, GPR150, HAND2, AGTR2, UQCC3, SPATS2L, ZCCHC9, NHLRC1, NKX1-2, MRAP, STX8, NRAS, CFAP52, TEX14, IGBP1C, SLC20A1, ETDC, LILRA2,
DHRS11, RRP1B, STRC, LHFPL5, SLFNL1, HMOX1, TRIM55, TMEM218, DUSP28, MMP10, CCNG1, MARCHF9, DEFB110, SSU72L5, EFR3A, H2BC9, CCAR2, SLC13A1, PPIG, DEFB107B, PRKG2, PRR27, TAS2R39, GGA1, PLA2G2E,
RHOH, MYL4, NPRL3, TLN2, PNLIPRP1, GZMH, RPS8, SUPT16H, SAP30, ZNF555, MGAM2, ZNF621, MTERF3, DRAM2, TAS2R7, GPR34, EIF4B, MOB4, OR2A42, FMR1NB, PTCD2, AGMO, KCNRG, CPO, GPRC5D,
GOLGA6L6, GOLGA6L1, GOLGA6L24, GOLGA6L26, RHOD, GDAP1L1, RPTOR, ERVV-1, RAB27B, CLK4, KCNK18, MCOLN1, TRIM73, MYH2, HAVCR1, ZNF691, ZNF892, LBX1, DDX19A, ADGB, SNX7, KDM5D, SGIP1, METTL1, ITGB8,
ENTPD5, AP2M1, BBOF1, OR4C5, DNAJC5, HMGN3, SUSD1, BCL2L14, RGSL1, TXNDC8, STXBP3, PCDH10, JAK2, DYNC2LI1, KCNC4, G3BP2, PFKL, SEPTIN2, AGXT, KLKB1, GTF2H5, VWC2L, SERAC1, RPRD2, DSG3,
H2AB2, ZNF331, SOD3, DYNC1H1, RFESD, DEFB125, BDNF, CACYBP, GRM1, SUV39H1, RUNX2, PRKN, GNPDA1, SMIM26, PDPK1, RLIG1, DNAJC18, MRAP2, GUCY1A1, PARP8, TCN1, SPRR1B, SPRY3, SMIM31, EVI2A,
OR5AS1, GNL3, PI15, RAB42, MIOS, PZP, LINS1, GEMIN2, SLC11A2, CAPZA2, LARP7, CCDC182, LMOD2, GLYATL1B, PPARGC1A, ADPRHL1, HTATSF1, KCNN4, PPIB, MYLK4, KRT27, PFKM, MOSPD2, IL36R, OR5AK2,
MPIG6B, GDPD2, METTL22, SH3BP5, C1QTNF9B, ZBTB16, TRIML2, RASL10B, BAALC, GMFB, GOLT1A, CFAP54, DTNA, TMEM268, KNSTRN, TRIM43B, MAGEB5, MRPS31, GATA4, KRTAP4-8, OR4C13, KRTAP4-11, OR6K2, KPNA5, ZNF623,
OR13A1, PCDHGA11, UGP2, KRTAP19-5, ITGB5, EXOSC8, FUT1, TRIM77, FGF21, APOBEC3C, GOLGA8B, SOX4, TRIM51G, TYRO3, IL33R, HIF1AN, ZNF524, OR10H4, KRT3, OR2T12, PCDHB16, H2AP, HLA-A, MRPL19, INO80B,
CCNB3, PLPPR5, PTPMT1, SPATA9, TECPR2, HSF2, STK4, MOCS2, FURIN, CINP, LSM6, ZNF595, DET1, DPH6, OXSM, ARFIP1, MRPS30, OLR1, CWH43, MPP2, KCNMB3, LTBP1, OVCH2, DPP10, ZNF217,
ILF2, MROH9, GNG10, KHDRBS1, FBXO21, OR2T1, ADH1B, MAP2K5, SLC35F2, OR10W1, TPH2, ARHGDIB, ARHGAP44, SBDS, CLCA2, CABP5, TMEM45A, TAS2R19, ELMO2, MMS22L, ANP32D, ZNF765, RNF141, RAB9A, ATP2B4,
TAS2R60, ATXN7L2, LRRN1, MOB1A, VNN2, IL10RB, ADAM21, COX16, SYNJ2BP, ATP6V1D, SYNJ2BP-COX16, LSM11, H1-7, ASIC4, B3GNT6, TM4SF5, BPNT1, CHMP1B, GAGE12B, TIE1, FUT8, GLIS2, WDR82, TBC1D19, MSH2,
CA6, NHLH2, PLPPR2, ADD3, CDH15, TNK1, ARMCX5, MNDA, LZTS1, MGLL, GALNT11, GDNF, VN1R1, CENPK, PARPBP, NUP37, MUSK, GPR174, DMRTA1, SHOC2, CDH18, DNAJB13, CYP4A22, SENP5, SERTAD4,
ESCO2, VN1R5, SLC41A3, RPS6KC1, NMRK1, ERVK3-1, AIF1, HOXB8, CAMK1G, LCE1B, RPS24, GATB, MRGPRX2, HOXB5, MICA, OR1A1, NR1H4, BTAF1, CDK5RAP2, ZP4, COL12A1, OXT, TXLNG, B4GALT6, SF3B1,
EPGN, KRTAP20-4, LARP4, ERMARD, ASB15, VIM, DYNLT2, TGFBR1, SPATA45, LRRTM4, TRAM1L1, LRRC39, RBM42, OR1R1, WDR17, SPO11, OR5H15, DYTN, SCN3A, UBE2NL, CDK10, SEC24A, OCSTAMP, EPC1, MNT,
ST8SIA3, STK26, AICDA, PPIAL4C, BCL2A1, NDFIP2, MPP4, ROBO4, STAT2, HSFX4, OR6C74, OR56B4, PDXDC1, AQP2, STOML3, DCUN1D3, PIGR, CCDC91, SLC4A1, GNG5, TMEM52B, GADL1, USP25, RNF17, PVRIG,
PCDHA8, ZNF268, SYT12, CERKL, SPDYE8, BCL2L2, NPIPB3, NPIPB4, RBAK-RBAKDN, PIAS2, ITIH1, FAM170A, CLDN18, SORBS1, TBC1D21, OR8D4, MORF4L1, KLF7, TNMD, DEFB127, TACC1, CSRP3, KBTBD11, HINT3, OR6C6,
LIX1, AASDHPPT, CCM2, PMPCB, UGT2B28, CFTR, SLC22A4, SMIM35, RBIS, WBP2NL, SLC39A10, TMEM236, KRT37, NPEPL1, LRRC43, TLR3, SMC5, GCNT7, ZPBP, CTSE, GPR19, ZNF3, KRTAP19-4, ANAPC16, DCT,
CCDC83, CCT6B, RNPC3, CDC16, ICE1, RNF24, OR11H4, LAMB1, RBP7, LOXL2, C1QB, MSN, NGLY1, ZNF624, SCIMP, TDG, UQCC6, TMEM181, SSTR1, CLDN22, PPM1A, KAT14, CCDC198, HSD17B2, ZKSCAN2,
ENAM, PRKCH, KRTAP25-1, ZBED6, SMG1, LEMD3, ZC3H11A, PPP1R16B, CSF2, ACOD1, TAFA4, CFAP107, P2RY12, RBMXL2, ABCA10, MBNL2, CRISP3, SHPRH, SPAG6, RGMB, FFAR4, QPCT, ANKEF1, TBX6, NPIPB8,
SLC39A13, SPRR1A, OR9H1, CNOT12, OR2J3, LOC105378220, NDUFB4, KRABD1, P2RY13, WASF3, TRPC6, MOGAT1, OR2AG1, PCDHA1, TBC1D3I, GNB5, PNPLA5, ERVV-2, NADK, KRTAP9-7, CEP290, TMTC3, RNF144B, FTO, GPR75,
PPIL1, MEI4, TRIM39-RPP21, OR52D1, FZD6, FOXG1, PAK4, CD274, LECT2, BRIX1, MARCHF7, CHST7, ATOH8, HEATR6, RBMX, NNT, KRT28, PLD3, APOL3, GPC3, UCHL1, VWA5A, HSFY2, SLC22A7, RPE65,
ITGAV, FANCC, MPV17L, OR8H3, CLPSL1, MFN1, MSRB3, GPA33, IFNAR1, FAM240A, ITGA3, SMU1, FANCL, EMB, TCERG1, MORN5, FBXO45, NFATC4, GLRX2, OR5T3, ITGBL1, DEFB119, ACSM4, PPP1R12B, IL34,
SMTN, DSPP, REPIN1, GNAS, FRA10AC1, KIAA0408, UBE2V1, DPYD, BLK, TNKS, FAM24A, COLEC10, ABCC2, EDA, PCDHB12, MSX2, SLC9A2, CYP4V2, HIVEP3, OR2D3, AP5M1, OR2L13, MS4A3, MINDY2, ARL14EP

Link: https://ncbi.nlm.nih.gov/gene/5463
